Organism: Homo sapiens
Source: miEAA, miRTarBase mature

microRNAs (5):
- hsa-miR-181c-3p
- hsa-miR-193b-3p
- hsa-miR-4662a-3p
- hsa-miR-4684-5p
- hsa-miR-5002-3p

microRNA set: PCYOX1L
